Organism: Homo sapiens
Source: Enrichr library Rummagene signatures
Set type: gene sets mined from supplementary tables of open-access papers
Resource: https://rummagene.com/

Labelled up (33):
AEBP1, ARPP21, BHLHE40, CCL20, CCL5, CEP43, COL16A1, COL5A2, CXCL10, DACT1, FYB1, GM2A, IKZF2, IL2RB, ITK, KYNU, MOXD1, NREP, P3H3, PCP4, PIEZO2, PLOD2, RAB27B, RASL11B, RPRM,
SEMA3C, SFRP1, SLAMF7, SLC39A6, SOX4, TMEM158, VCAN, ZNF174

Gene set: PMC9712660-41598 2022 24985 MOESM1 ESM.xlsx-vs IPF-33 Common Elements In IPF UP And Esomeprazole DN
Study: PMC9712660
